Set: Decreased Susceptibility To Induced Thrombosis MP:0031120
Species: Mus musculus
Database: Enrichr library MGI Mammalian Phenotype Level 4 2024
Set type: genes associated with a phenotype
Resource: http://www.informatics.jax.org/

Genes (27):
Ano6, F2, F2rl2, F2rl3, Fads2, Fermt3, Gas6, Gnaz, Gp1bb, Itgb3, Kng1, Mertk, Mfap2, Mink1, P2ry1, P2ry12, Pf4, Pik3c2a, Pik3cg, Ptger3, Ptgs1, Ptgs2, Rap1b, Cd36, Scube1,
Tspan18, Vwf
